pas
Homo sapiens, Harmonizome dataset GeneRIF Biological Term Annotations

A punctate structure localized in the vicinity of the vacuole that is required for the formation of autophagosomes. (Gene Ontology, GO_0000407)

Set type: biological term
Association: gene-biological term associations from literature-supported statements describing functions of genes
Measurement: association by literature curation

Genes (21):
KCNH2 KCNH5 TP53 EPAS1 FIG4 INS KCNH1 HMGA2 BDNF MAML2 PASK COMT CDH1 PIKFYVE PMAIP1 ARNT PLAG1 HIF3A CRTC1 HIF1A VAC14
